GO term: macropinocytic cup
Species: Macaca mulatta
Database: Gene Ontology annotations
Description: A cell projection that forms at the site of macropinocytosis, a form of endocytosis that results in the uptake of relatively large amounts of extracellular fluid. The macropinocytic cup membrane selectively excludes certain proteins, such as H36 or PM4C4 in Dictyostelium, and the underlying cytoskeleton is enriched in F-actin and coronin.
Identifier: GO:0070685
Synonyms: crown
Parent terms: is a plasma membrane bounded cell projection
Aspect: cellular component
Evidence codes: IEA electronic annotation

Genes annotated directly (1):
- SNX5 (sorting nexin 5): located in, IEA
